GO term: poly-ADP-D-ribose modification-dependent protein binding
Species: Bos taurus
Database: Gene Ontology annotations
Description: Binding to a protein upon poly-ADP-ribosylation of the target protein.
Identifier: GO:0160004
Parent terms: is a ADP-D-ribose modification-dependent protein binding
Aspect: molecular function
Evidence codes: IEA electronic annotation; ISS sequence or structural similarity

Genes annotated directly (3):
- CGAS (cyclic GMP-AMP synthase): enables, ISS
- CHD1L (chromodomain helicase DNA binding protein 1 like): enables, ISS
- PARP2 (poly(ADP-ribose) polymerase 2): enables, IEA
